# mitochondrial respirasome assembly

Organism: Homo sapiens
Source: Gene Ontology annotations
Aspect: biological process
Evidence codes: IBA biological aspect of ancestor; IDA direct assay; IEA electronic annotation; IMP mutant phenotype; ISS sequence or structural similarity

The aggregation, arrangement and bonding together of respiratory enzyme complexes I, III and IV of the mitochondrial inner membrane to form a large supercomplex.

Genes annotated directly (5):
- STMP1 (short transmembrane mitochondrial protein 1): involved in, IMP PMID:35450818
- RAB5IF (RAB5 interacting factor): involved in, IMP PMID:31536960; IEA
- MTLN (mitoregulin): involved in, IDA PMID:29949756; ISS; IEA
- COX7A2L (cytochrome c oxidase subunit 7A2 like): involved in, IDA PMID:27545886; IDA PMID:30428348; IDA PMID:31023583; IMP PMID:36198313
- COX7A1 (cytochrome c oxidase subunit 7A1): involved in, ISS

Genes annotated directly: involved in, IBA (5):
HIGD1A HIGD1B HIGD1C HIGD2A HIGD2B

Identifier: GO:0097250
Synonyms: mitochondrial respiratory chain supercomplex assembly; mitochondrial respiratory supercomplex assembly
Parent terms: is a mitochondrion organization; is a mitochondrial respiratory chain complex assembly
